Organism: Saccharomyces cerevisiae S288C
Source: Alliance of Genome Resources disease annotations
Further genes annotated only to more specific terms: 2008
Evidence codes: IEA electronic annotation

Associated genes (16):
- ACS1 (acetate--CoA ligase 1): marker via orthology, IEA based on ACSS2 (Hsa)
- ACS2 (acetate--CoA ligase ACS2): marker via orthology, IEA based on ACSS2 (Hsa)
- FAA1 (long-chain fatty acid-CoA ligase FAA1): marker via orthology, IEA based on Acsl3 (Rno), Acsl4 (Rno)
- FAA2 (medium-chain fatty acid-CoA ligase FAA2): marker via orthology, IEA based on Acsl6 (Rno)
- FAA3 (long-chain fatty acid-CoA ligase FAA3): marker via orthology, IEA based on Acsl3 (Rno), Acsl4 (Rno)
- FAA4 (long-chain fatty acid-CoA ligase FAA4): marker via orthology, IEA based on Acsl3 (Rno), Acsl4 (Rno)
- KEX2 (kexin KEX2): marker via orthology, IEA based on Pcsk1 (Rno)
- PHO85 (cyclin-dependent serine/threonine-protein kinase PHO85): implicated via orthology, IEA based on Cdk5 (Rno)
- PLB1 (lysophospholipase): implicated via orthology, IEA based on Pla2g4a (Rno)
- PLB2 (lysophospholipase): implicated via orthology, IEA based on Pla2g4a (Rno)
- PLB3 (lysophospholipase): implicated via orthology, IEA based on Pla2g4a (Rno)
- SPO1 (putative carboxylic ester hydrolase): implicated via orthology, IEA based on Pla2g4a (Rno)
- TOK1 (Tok1p): marker via orthology, IEA based on Kcnk2 (Rno)
- TOR1 (phosphatidylinositol kinase-related protein kinase TOR1): implicated via orthology, IEA based on Mtor (Rno)
- TOR2 (phosphatidylinositol kinase-related protein kinase TOR2): implicated via orthology, IEA based on Mtor (Rno)
- YVC1 (Yvc1p): marker via orthology, IEA based on Trpv1 (Rno)

Disease: disease of anatomical entity
A disease that manifests in a defined anatomical structure.
Identifier: DOID:7
Parent terms: is a disease
Child terms with annotated genes: thoracic disease (594); cardiovascular system disease (626); reproductive system disease (293); integumentary system disease (356); musculoskeletal system disease (727); endocrine system disease (685); immune system disease (364); hematopoietic system disease (293); gastrointestinal system disease (621); nervous system disease (1628); Skin and Connective Tissue Diseases (589); Immune & Inflammatory Diseases (437); Hemic and Lymphatic Diseases (354); Urogenital Diseases (557)
